Disease: lacrimoauriculodentodigital syndrome 1
Species: Homo sapiens
Database: Alliance of Genome Resources disease annotations
Description: A syndrome that has material basis in heterozygous mutation in the tyrosine kinase domain of the FGFR2 gene on chromosome 10q26 and that is characterized by autosomal dominant inheritance of abnormalities affecting the lacrimal and salivary glands and ducts, ears, teeth and fingers and toes.
Identifier: DOID:0050331
Synonyms: Lacrimo-auriculo-dento-digital syndrome 1; LADD1; LADD Syndrome 1
Parent terms: is a autosomal dominant disease; is a LADD syndrome
Evidence codes: IAGP association of genotype and phenotype; IEA electronic annotation

Associated genes (2):
- FGF10 (fibroblast growth factor 10): implicated via orthology, IEA based on Fgf10 (Mmu)
- FGFR2 (fibroblast growth factor receptor 2): implicated, IAGP
